microRNA set: mir-375
Organism: Homo sapiens
Source: miEAA, miRBase Family precursor

microRNAs (1):
- hsa-mir-375
